Organism: Homo sapiens
Source: miEAA, GO Annotations indirect mature

microRNAs (96):
hsa-let-7a-2-3p hsa-let-7a-5p hsa-let-7b-5p hsa-let-7c-3p hsa-let-7c-5p hsa-let-7g-3p hsa-miR-106b-3p hsa-miR-106b-5p hsa-miR-1227-3p hsa-miR-1238-5p hsa-miR-124-3p hsa-miR-1303 hsa-miR-146b-3p hsa-miR-15b-5p hsa-miR-16-5p hsa-miR-17-5p hsa-miR-181d-5p hsa-miR-182-5p hsa-miR-1913 hsa-miR-193b-3p hsa-miR-196b-3p hsa-miR-210-5p hsa-miR-218-5p hsa-miR-219a-1-3p hsa-miR-24-3p
hsa-miR-25-3p hsa-miR-2861 hsa-miR-30a-5p hsa-miR-30c-5p hsa-miR-30e-3p hsa-miR-3135b hsa-miR-3158-3p hsa-miR-3173-5p hsa-miR-324-3p hsa-miR-331-3p hsa-miR-335-3p hsa-miR-3652 hsa-miR-3665 hsa-miR-382-5p hsa-miR-3924 hsa-miR-3926 hsa-miR-423-3p hsa-miR-4282 hsa-miR-4430 hsa-miR-4464 hsa-miR-4474-3p hsa-miR-4477a hsa-miR-4481 hsa-miR-4493 hsa-miR-455-5p
hsa-miR-4653-3p hsa-miR-4659a-5p hsa-miR-4659b-5p hsa-miR-4666a-5p hsa-miR-4711-3p hsa-miR-4745-5p hsa-miR-4748 hsa-miR-4749-3p hsa-miR-4758-5p hsa-miR-484 hsa-miR-493-5p hsa-miR-494-3p hsa-miR-495-5p hsa-miR-5087 hsa-miR-510-3p hsa-miR-511-5p hsa-miR-513a-3p hsa-miR-513c-3p hsa-miR-548m hsa-miR-548s hsa-miR-5580-3p hsa-miR-590-3p hsa-miR-592 hsa-miR-605-3p hsa-miR-6126
hsa-miR-615-3p hsa-miR-657 hsa-miR-663b hsa-miR-6752-3p hsa-miR-6758-5p hsa-miR-6791-3p hsa-miR-6799-3p hsa-miR-6807-5p hsa-miR-6829-3p hsa-miR-6830-3p hsa-miR-6844 hsa-miR-6856-5p hsa-miR-7108-5p hsa-miR-744-5p hsa-miR-7976 hsa-miR-8060 hsa-miR-8068 hsa-miR-874-3p hsa-miR-92a-1-5p hsa-miR-92a-3p hsa-miR-92b-3p

microRNA set: small ribosomal subunit rRNA binding (GO:0070181)
